# osteogenesis imperfecta type 21

Organism: Rattus norvegicus
Source: Alliance of Genome Resources disease annotations
Evidence codes: IEA electronic annotation

An osteogenesis imperfecta characterized by multiple fractures that often occur after minor trauma, disproportionate short stature, and scoliosis that has material basis in homozygous or compound heterozygous mutation in KDELR2 on chromosome 7p22.1.

Associated genes (1):
- Kdelr2 (KDEL endoplasmic reticulum protein retention receptor 2): implicated via orthology, IEA based on KDELR2 (Hsa)

Identifier: DOID:0112201
Synonyms: OI21; osteogenesis imperfecta type XXI
Parent terms: is a autosomal recessive disease; is a osteogenesis imperfecta
